Organism: Candida tropicalis MYA-3404
Source: Gene Ontology annotations
Aspect: biological process
Evidence codes: IEA electronic annotation

Genes annotated directly (1):
- MFALPHA (mating pheromone alpha): acts upstream of or within, IEA

GO term: mitotic cell cycle G1 arrest in response to pheromone
The cell cycle regulatory process in which the mitotic cell cycle is halted during G1 as a result of a pheromone stimulus. An example of this process is found in Saccharomyces cerevisiae.
Identifier: GO:0000751
Parent terms: is a negative regulation of mitotic cell cycle; part of response to pheromone triggering conjugation with cellular fusion
